Organism: Dictyostelium discoideum
Source: Gene Ontology annotations
Aspect: biological process
Evidence codes: IMP mutant phenotype

Genes annotated directly (2):
- nfaA (Ras GTPase activation domain-containing protein): involved in, IMP PMID:18948008
- DDB_G0291009 (hypothetical protein): involved in, IMP PMID:24132237

GO term: directional locomotion
Self-propelled movement of a cell or organism from one location to another along an axis.
Identifier: GO:0033058
Parent terms: is a locomotion
